cytotoxin
Homo sapiens, Harmonizome dataset GeneRIF Biological Term Annotations

Set type: biological term
Association: gene-biological term associations from literature-supported statements describing functions of genes
Measurement: association by literature curation

Genes (13):
BAK1 BAX BCL2 C1GALT1 C1GALT1C1 EIF2AK3 EIF4A1 HSPA5 IL13RA2 IL4R SUMO1 TRA VDAC1
